Organism: Homo sapiens
Source: Enrichr library Enrichr Users Contributed Lists 2020
Set type: gene lists contributed by users
Resource: https://maayanlab.cloud/Enrichr

Down-regulated or lower (91):
ACTN4, ADRM1, ARHGDIA, ATP6V0C, ATXN2L, BCAM, BCAR1, BCL3, BRD4, BSG, BTBD2, CAPN1, CDC34, CDK2AP2, CLPTM1, COPE, CSNK1G2, CTSD, CYB5R3, CYBA, DBN1, DDX54, DLGAP4, DRAP1, EEF2,
EIF3G, EIF4G1, ERF, FAM50A, FARSA, FASN, FASTK, FBXW5, FLII, FSCN1, FSTL3, G6PD, GAA, GATAD2A, GTF2F1, HCFC1, HNRNPUL1, HSPBP1, INTS1, ISOC2, JUNB, JUP, KIF1C, KRT8, LENG8,
LMNA, LMNB2, LRPAP1, MAP2K2, MED16, NACC1, NDUFS7, NDUFS8, NFIC, PAF1, PIEZO1, PLD3, PLOD3, PLXNB2, POR, PPDPF, PPP1R15A, PPP6R1, PRKCSH, PRR12, RAB5C, RAD23A, RAVER1, RRBP1, SAMD4B,
SIPA1L3, SNRNP70, TCF25, TESK1, TGM2, TIMM44, TRAPPC5, TRIM8, TTYH3, UBE2S, WDR18, ZC3H18, ZMIZ1, ZNF362, ZNF703, ZYX

Gene set: Sars-Cov-2-S4-6-Up Calcipotriene
